# Dusp2

Organism: Mus musculus
Source: miEAA, miRTarBase mature

microRNAs (3):
mmu-miR-1942 mmu-miR-29b-3p mmu-miR-702-3p
